group II metabotropic glutamate receptor activity
Danio rerio, Gene Ontology annotations

A G protein-coupled receptor that is activated by trans-1-aminocyclopentane-1,3-dicarboxylic acid (t-ACPD) and inhibits adenylate cyclase activity.

Identifier: GO:0001641
Parent terms: is a adenylate cyclase inhibiting G protein-coupled glutamate receptor activity
Aspect: molecular function
Evidence codes: IBA biological aspect of ancestor

Genes annotated directly (1):
- grm2a (glutamate metabotropic receptor 2a): enables, IBA
